microRNA set: ZNF219
Species: Homo sapiens
Database: miEAA, miRTarBase mature

microRNAs (7):
- hsa-miR-211-3p
- hsa-miR-296-3p
- hsa-miR-421
- hsa-miR-4268
- hsa-miR-4709-5p
- hsa-miR-759
- hsa-miR-7845-5p
